Organism: Danio rerio
Source: Gene Ontology annotations
Aspect: molecular function
Evidence codes: IBA biological aspect of ancestor; IEA electronic annotation

Genes annotated directly (5):
- hmbox1a (homeobox containing 1a): enables, IEA
- hmbox1b (homeobox containing 1 b): enables, IEA
- rad50 (RAD50 homolog, double strand break repair protein): enables, IBA
- terf1: enables, IEA
- terf2: enables, IBA

GO term: double-stranded telomeric DNA binding
Binding to double-stranded telomere-associated DNA.
Identifier: GO:0003691
Parent terms: is a double-stranded DNA binding; is a telomeric repeat DNA binding
